potassium ion-transporting ATPase complex
Rattus norvegicus, Gene Ontology annotations

Protein complex that carries out the reaction: ATP + H2O + K+(out) = ADP + phosphate + K+(in). It is a high affinity potassium uptake system. The E. coli complex consists of 4 proteins: KdpA is the potassium ion translocase, KdpB is the ATPase, and KdpC and KdpF seem to be involved in assembly and stabilization of the complex.

Identifier: GO:0031004
Synonyms: Kdp system complex
Parent terms: is a cation-transporting ATPase complex
Aspect: cellular component
Evidence codes: RCA reviewed computational analysis

Genes annotated directly (3):
- Kcnj8 (potassium inwardly-rectifying channel, subfamily J, member 8): part of, RCA PMID:28842488
- Abcc8 (ATP binding cassette subfamily C member 8): part of, RCA PMID:28842488
- Abcc9 (ATP binding cassette subfamily C member 9): part of, RCA PMID:28842488
